HSF5 (heat shock transcription factor 5)
Homo sapiens, ChEA3 tissue library, muscle

Content: genes co-expressed with the factor in samples of this tissue

Co-expressed genes (300):
CDC27P3, CDC27P1, MROH2B, STPG2, TMCO5A, AC009541.1, VN1R7P, FOXD4L5, RAB6C-AS1, FAM9B, PCSK5, MGAT4D, GABRG3, REXO1L1P, ROCK1P1, PPP4R3C, USP17L11, MTCO3P39, SAGE4P, MAP3K19, DSG4, OR11A1, NEUROD4, RP11-526D8.7, PLCZ1,
TCP10L3, ST8SIA3, BOD1L2, SEMG2, RP11-460G11.2, ANKRD20A8P, TPD52L3, OR4A14P, SLC13A1, RP11-153M7.3, GRIN2B, ZFRP1, SLCO1A2, PACRGL, TEX13C, SSX6P, GABRG1, CHIA, MORC1, ABCC13, RP11-407P18.1, ANKRD20A3P, TMEM45A, CYSLTR1, ABCA13,
CH17-13I23.1, TBC1D8B, MORC4, EFCAB6, UGT8, ZNF72BP, MTCO1P1, RAD51AP2, FTO, LDHAL6CP, PHKBP1, BLOC1S6, SLC22A8, AC008565.1, AC105342.1, PPIAL4G, CCER1, HTN1, ADAM29, CFAP54, KMO, UGT2A1, TDRD15, SKINT1L, TMEM212,
ZNF519P1, KSR2, CALB1, DCDC1, AC009299.4, CT476828.21, CT476828.5, XKR9, MIPOL1, C2orf69P2, GRID2, TOPAZ1, ORC4, ASTN2, HHLA1, GRAMD4P3, S100A7A, RGSL1, C1orf141, MAB21L3, CSMD3, HYDIN, POTEC, PCDHA4, CCDC73,
SLC9A4, PIK3C2G, ASB3, GRM5, ANKRD36BP2, LRTM3, GS1-54N10.1, ANKRD30BP2, ARHGAP42P5, RFX4, SPATA31D2P, UTS2B, IYD, RP11-341D18.2, GNRHR2, CCDC122, SLC6A14, C3P1, DTHD1, DLGAP2, KPNA5, DNAH12, ANKRD30A, DUX4L26, CDH7,
C4orf36, TBC1D32, RP11-241F15.3, OR52A1, CNGB3, DCC, PARP15, ODF2L, RP11-497J7.4, BAGE2, RP11-574M7.1, ARHGAP42P4, GOLGA6L22, KCNV1, SULT1B1, WDPCP, AC008132.13, OFCC1, PAK5, SFTPB, TCTN1, CCDC169, OPRM1, RP11-313I2.5, CLDN16,
AC005281.1, KLRD1, EYS, SPATA31D1, HTN3, DCAF8L2, GABRA1, RP1-274L7.4, GLYATL1, FAM135B, FAM241A, ZNF670-ZNF695, RP11-308D16.2, OR12D3, AMER2, FUT9, VN2R3P, CTAGE13P, NOS2P3, F13B, KYNU, ATP5MGL, KIAA2012, GLIPR1L2, POU2AF1,
GPRC6A, DNAH7, SRD5A1, STK33, ACSM2A, MRE11P1, FSIP2, C18orf63, CYP46A1, TRAPPC3L, ZSCAN30, KLHL1, RP11-153I24.5, ZC3H11D, XRCC2, GPR12, CIBAR2, UNC80, MGAT4C, RP11-189G24.2, TCAF2, FRK, HAUS6P2, SUCLG2P4, AL023806.1,
FAM228B, OPHN1, RP11-56P9.10, RP11-342F21.1, NME7, ZNF471, DELEC1, RP11-10O17.1, PIWIL1, INTU, OR4G1P, PLA2G4D, CFAP69, RP11-331G2.6, CFAP65, RP11-629F19.1, GALR1, SCGB3A2, SCD5, RP11-748H22.2, POU6F2, EFCAB3, ZNF788P, TRPM1, TEX15,
RDH16, ADAMTSL3, TEX11, CYB5R4, ZAN, TEX9, RNF17, EPPIN, ATP5F1AP10, CTD-2311M21.2, ZNF519, TESPA1, NXNL2, SULT1C5P, WTIP, LRRK1, CFHR5, DNAH6, SHISA9, MYT1L, MTRFR, KIAA1328, CXADRP3, MOBP, RP11-74M13.4,
SH2D4B, RP11-749H20.3, REDIC1, CUBNP1, ADGRG4, AKR1B10P2, SHC4, IQCF3, WHAMMP2, PATE4, RP4-791C19.1, ADGRF1, ADAD1, ELL2P3, EXD1, LPA, AC008072.1, RP11-536C10.3, PDZD9, PABPC1P13, DPY19L2P2, SLC5A8, COL6A5, SLC15A5, MC2R,
ELAVL4, OR2H1, CCDC125, SPC25, SPEF2, OR10C1, IGFL4, AGGF1P2, DNTTIP2, ZKSCAN3, USH2A, GYG2P1, C8orf34, SMC1B, ZDHHC15, ATP9B, ADAM7, DNAH8, ANKRD31, GOLGA8CP, RP1, HERC2P8, FAM111B, CCDC148, SFT2D2
